Organism: Homo sapiens
Source: Human Phenotype Ontology gene annotations

Genes with this phenotype in their diseases (7):
- DOT1L (DOT1 like histone lysine methyltransferase): Nil-Deshwar neurodevelopmental syndrome (OMIM:621265, 1/4)
- DST (dystonin): lethal congenital contracture syndrome 12 (OMIM:621511, 1/1)
- H3-3B (H3.3 histone B): Bryant-Li-Bhoj neurodevelopmental syndrome 2 (OMIM:619721, 1/13)
- PUF60 (poly(U) binding splicing factor 60): Intellectual disability-cardiac anomalies-short stature-joint laxity syndrome (ORPHA:508498, occasional)
- ROR2 (ROR family WNT receptor 2): autosomal recessive Robinow syndrome (OMIM:268310)
- STAG2 (STAG2 cohesin complex component): Holoprosencephaly 13, X-linked (OMIM:301043, 3/12)
- UGGT1 (UDP-glucose glycoprotein glucosyltransferase 1): Congenital disorder of glycosylation, type IICC (OMIM:621381, 1/1)

Phenotype: Thoracic hemivertebrae
Absence of one half of the vertebral body in the thoracic spine.
Identifier: HP:0008467
Parent terms: is a Hemivertebrae
